ATP generation from poly-ADP-D-ribose
Arabidopsis thaliana, Gene Ontology annotations

The process of generating ATP in the nucleus from poly-ADP-D-ribose. Nuclear ATP generation is required for extensive chromatin remodeling events that are energy-consuming.

Identifier: GO:1990966
Parent terms: is a macromolecule metabolic process; is a ATP metabolic process
Aspect: biological process
Evidence codes: IBA biological aspect of ancestor

Genes annotated directly (2):
- PARG2 (poly(ADP-ribose) glycohydrolase 2): involved in, IBA
- TEJ (Poly (ADP-ribose) glycohydrolase (PARG)): involved in, IBA
